# developmental and epileptic encephalopathy 104

Organism: Rattus norvegicus
Source: Alliance of Genome Resources disease annotations
Evidence codes: IEA electronic annotation

A developmental and epileptic encephalopathy characterized by developmental delay in the first few months of life and drug-resistant focal and generalized tonic-clonic seizures that has material basis in heterozygous mutation in the ATP6V0A1 on chromosome 17q21.

Associated genes (1):
- Atp6v0a1 (ATPase H+ transporting V0 subunit a1): implicated via orthology, IEA based on ATP6V0A1 (Hsa)

Identifier: DOID:0070390
Synonyms: DEE104; early infantile epileptic encephalopathy 104
Parent terms: is a autosomal dominant disease; is a developmental and epileptic encephalopathy
